HMGB1 (high mobility group box 1)
Homo sapiens, GTRD 20.06

Method: at least one ChIP-seq meta-cluster of the factor in the promoter, -1000 to +100 bp from the transcription start site

Bound genes (3022):
ZBTB39, AGAP1, NLGN1, ENSG00000260475, GNG4, LTBP4, ASXL3, TRIM44, RAB24, HES6, HIPK3, CHST13, ITPRIPL2, NALCN, CINP, KLF11, NPHP3, ETS2, B3GNT2, TEAD1, RNF166, KDM1A, CD151, ZNF532, DIAPH1,
SLC25A24, IL15RA, ANAPC11, NTAN1, ELOA, LRRC36, KLHL36, ANP32B, B4GALT5, LINC02028, EIF4H, SEZ6, ALG1, TEDC1, LANCL1, KMT5A, LRRC14, PNRC1, PIK3CA, LINC02709, SPIN1, NFE2L2, BCAR3, DPY19L3-DT, SLC29A1,
AC005786.2, ENSG00000225039, MHENCR, LOC105377155, FBRSL1, GPR153, MAPRE3, Z93241.1, TIAM2, PPIF, AC120498.9, GRIN3B, FOXK1, ENSG00000197536, GNAL, ENSG00000245322, RCC1, ENSG00000229931, MARCHF7, SYT14, OAT, ZYG11B, SEPTIN3, CRIM1, G3BP1,
SBF1, PLAG1, CNNM4, ENSG00000267282, CRACR2B, CHAF1A, QSOX2, ENSG00000280717, GNAI1, ARRDC1-AS1, MBTPS1, ENSG00000245904, AC004825.2, NAALADL2, PTMA, SLC30A3, DPY19L3, GNAZ, SLC9A1, CCDC62, MPDZ, GALNT12, HBEGF, MGAT5, LGALS3,
JPT2, NEK6, ENSG00000258881, TAPT1, RECQL4, LINC01852, PCNX1, TCF4, CTBP2, TRIB1, TRAF4, ROM1, SRGAP1, LRFN3, RALA, GIGYF2, AC006449.6, ENSG00000234636, PDS5B, AC010735.2, WNT6, SNX10-AS1, MGC16275, UBE2E3, SCAMP5,
AC233992.3, RAB44, EIF1AD, LIN7B, POLG, FOXJ3, RBPMS-AS1, LOC105372295, C9orf163, HHIP, SLC7A5, TANGO2, DDAH1, THAP4, SNX30-DT, BBX, C7orf25, SHE, CHTF8, HTT-AS, DUSP22, CDRT15P3, ARHGAP21, TMEM8B, OGFR,
RAMP2, TRAK1, SYNPO, PRDM4, AP3M2, AC079174.1, ALG5, JADE2, TRAF5, IDUA, NUDT14, UBE2Q2, CACNG7, GNA12, CASTOR3P, ITGAM, PLXNB2, ENSG00000163602, MARK2, SMARCC2, SACK1H, LRP12, PXK, DYNC1LI2, STRN,
HIF1A-AS3, FAM221B, HYI, JAG1, KCNT1, EXOC7, MARVELD1, ATL1, WIZ, PRKCQ-AS1, ZBTB14, DIS3L, RDH10, LOC124904642, MET, THOC7, DIDO1, KLF3, ENSG00000124224, R3HDM2, SLC44A3, TTC21A, PLCB3, DENND5A, FOXN2,
IGF1R, RRAGD, SRD5A3-AS1, BARHL2, SET, NCAPH2, NEURL1, FOXD1, CTU2, ENSG00000266202, EPB41L2, ZNF536, RAD51D, RIMS2, DNLZ, UPF1, CBFA2T3, SMAD9, LRP4-AS1, RELA, EMX1, LIN9, ENSG00000259319, DST, GAA,
ICA1, DPP4, SNX29, SLC66A1, HHIP-AS1, HYI-AS1, CRTC3, KCNK3, NMT1, TBC1D10B, VWCE, KHDRBS1, TMEM132A, PPARA, CTDSP1, RETREG2, SDK1, TADA2A, SPATA20, RASGRP1, AC004156.1, ORAI1, RGS19, MCU, LARP1,
PSD3, HIPK2, LIF, ACBD4, UNC80, C15orf61, AC022182.1, ENSG00000276141, ZMYND11, PTPRK, AKAP1, MAEA, EFR3A, SMPD4, ENSG00000236153, PLXNB1, BHLHA15, CCNJL, TMEM164, NFYB, ENSG00000225850, SMAD5, TMEM129, LRRC8C, DRD4,
HK2-DT, CHSY1, MAP7D1, SORBS1, VOPP1, ECE1, CPLX3, SETBP1-DT, MCUB, RPL6, ENSG00000260944, LPIN1, TBXAS1, TTBK1, PROK2, TICAM2, GNPDA1, SLC16A10, MAP1S, RGMB-AS1, ARHGAP42, FBXO41, FN3KRP, RELN, ME3,
MMP11, PHACTR2, TRAF2, MAHAC, POMGNT2, SPIDR, ASB1, LOC105372705, PRSS23, ZNF710, NIT2, KIAA0040, HOXD1, ENSG00000254333, TMEM74B, GPC3, MIR4734, PTPN4, VPS26B, BZW1, CALM3, HCN2, AIFM3, ZNF362, MBD6,
ENSG00000258568, COMMD7, AC010654.1, RAB4A-AS1, CDHR3, CELF2, SLC41A3-AS1, ACVR2B, HRH1, TRAC, JPH1, USP34-DT, GJC1, CRLF3, MINAR1, TESC, HNRNPL, PAXIP1-DT, FOSL1, AC110285.6, SAMD13, GEMIN6, MIR3665, ENSG00000253669, YPEL1,
GAMT, SOCS7, USP32, FOXN3, MYCBP2-AS1, GPR137, TMEM203, MZT2B, HEY2, GNG7, ATP11A, SAMD4A, TUBA1B, ENSG00000283430, ZYX, SSBP4, FOXN3-AS1, WSB2, HSPG2, BOP1, KLF16, NIPBL, IGSF3, RNU6-2, TNS2-AS1,
USP49, HAPLN1, TSEN34, NPW, PCBP1, ANKRD9, MKNK2, ZNF879, GNA13, CSRP1-AS1, GREB1L, OR5AK2, ACHE, ARPC2, ENSG00000267239, LFNG, PGD, PYGO1, TMEM171, PPTC7, KIFC2, DRC10, NAA38, ADAM11, CYP46A1,
CPE, EDC4, ENSG00000253582, BAIAP2, EPC1, AL117335.1, CHCHD7, ARID1B, AL392172.1, TST, WSCD1, MIR212, ZNF767P, NOM1, PATL1, CDR2-DT, NALF2, CLTB, DYNLL2-DT, MIRLET7I, ENSG00000197912, PRELID1, FGD6, ST3GAL5, SNX24,
ENSG00000260081, GDI2, ENSG00000267121, KRI1, PANK4, ENSG00000260714, SUN2, NT5M, TMOD2, TRIO, BCRP8, PLEKHH1, RBKS, PTPRZ1, FBXO31, CEBPA-DT, KRT10, HAGLR, VAMP5, INPPL1, ENSG00000272931, LRRC24, ENSG00000235151, CAMSAP2, ROBO3,
PTS, PPP4R4, UTP4, ARHGEF10L, ACVR1C, AQP5, DAPK2, RB1-DT, SMG1P3, TRERF1, YPEL3-DT, BLTP3A, TRIM65, ENSG00000262481, HDAC11-AS1, H2AZ2, PLXNA3, JPT1, METTL5, MCM8-AS1, ETS1, EPHB4, MYBL2, CYFIP2, HECTD2,
GXYLT2, LOC124909376, OSTM1, CAPN5, MAP4K4, PDXP-DT, ANO4, SEPTIN4, COPRS, XPOT, GRSF1, SDAD1P1, HSP90AA1, ENSG00000253720, EZR, ENSG00000276805, ZNF521, SLC6A1, FRS3, DGKQ, COL11A2, ENSG00000232912, RAB31, TLE3, ANKRD54,
LEMD2, CDYL2, PKDCC, RBPJ, ENSG00000258285, TCTA, MYO18A, HOXD3, LOC100289230, PPP1R9B, ZNF618, DNM1, NR1D2, DEAF1, ERBIN, ENSG00000244239, ANKZF1, TMEM240, HDGFL3, SEMA3C, MSI1, DNAH10, ENSG00000231909, ENSG00000240875, MIF4GD-DT,
BCAR1, CCNI, ITPKC, IAH1, AMPD3, ZNF513, LRRC20, CDC42SE2, TMEM259, PHF24, TXNDC16, EPS8L2, RHOD, TNFAIP2, PPP4R1, OTUD1, PFN1, PTTG1IP, OTUD4, GRAMD2A, RALGDS, BIVM, ANKRD33B, KCTD15, HHIPL1,
JRK, RALB, TM9SF3, BMP4, AC009961.1, STK24, RGPD5, ENSG00000279901, LOC105369147, CDCA2, CCDC92B, CDR2, DNAJB6, C8G, LMO1, GNAO1, SMARCA4, IRF1, SAMD5, MYL11, LACTB2-AS1, JDP2, TDRD10, PCMTD2, SOBP,
FGFRL1, ENSG00000254779, UBN1, RNFT1, ZFHX3, CDHR2, ENSG00000267778, ENSG00000263627, DAB2IP, ZSWIM7, STX2, HSPA12B, MSN, APBA2, RMND5B, MAN1A2, ENSG00000232504, TAF4, FAM171A1, PABPC4, AP006287.2, AC010761.6, SPATA18, TRPC1, GRM8,
KIF13A, GALNT1, CSTB, CORO2B, SCAP, UBE2I, PLCD3, RGS7, RGS22, SH3BP2, FAM149A, ANKS1B, KCTD5, PITPNM1, ZNF280D, SLC7A11-AS1, VPS13D, RNF130, TOX2, SAMD15, FAM131C, ASPSCR1, KIF3B, ATP8B2, AC005746.2,
ANKRD60, MYO9B, ENSG00000238290, TEX10, PRODHLP, GPR160, AC098614.1, NPTX1, YWHAQ, AC027031.2, SH3PXD2A, PLOD2, LETR1, WDR82, MAGI1, SON, DDX11L17, LIG3, ANKRD13A, HEY2-AS1, NCOR2, TIRAP, KDELR3, CD109-AS1, HAGHL,
ZNF226, CNTNAP3C, MAP2, MAP3K10, ITPKB, NREPP2, MIF4GD, ENSG00000223475, RBM44, LOC124900275, ZNF644, PPP4R3A, KSR1, DTNA, ENSG00000270562, PFN2, TRIP12, NKX1-1, SULT4A1, PAWR, PREX1, PLD2, CDK2AP1, HOXA11-AS, CHST10,
TMTC1, PRRC1, CDC16, LMBR1, ST3GAL2, ASIC1, METTL9, ENSG00000280186, GKAP1, DENND5B-AS1, NDST3, ENSG00000234509, AC099811.5, CHMP5, OSBPL5, LPIN2, ENSG00000239881, FANK1, AC040934.1, NME4, CYRIB, MSRA, VEGFB, PIK3R2, TMEM256,
RPL7, SLC12A8, RNF10, BBIP1, COQ10A, ADGRA3, RAMP2-AS1, USP3-AS1, CBARP, PARK7, ASTN2, IRX5, AL591845.1, MITF, MAP2K5-DT, APOLD1, PDZD2, CTBP1, COXFA4, LOC124904890, MELTF-AS1, LZTS2, ATP2B3, HECW2, AC073050.1,
MED13L, CANT1, CBX3, MIR6090, DOCK9, SH2D7, P2RX5, MXI1, HDAC11, ZNF423, BAZ1A, EFNA5, FBLN7, GPR137C, BAG1, ENSG00000229766, HGD, MFSD11, TBCCD1, TBC1D8-AS1, NADK2, MIR5189, DUSP16, AC117394.2, AC018653.1,
MAPK8IP3, DOK1, AZIN1, TNIP2, SCN8A, MSANTD2-AS1, DCBLD1, ABHD3, GGPS1, NRG4, ENSG00000264538, LITAF, HNRNPD, RABL6, SH2D3C, FZD8, PYGO2, GUCY1A1, USP7, FBXO33, KCNQ1, ZNF333, LINC02210, MTHFD1L, PTCH1,
AL049874.3, MRPL11, FLJ38576, CAPN1, FAM217B, SCN1B, UBE2D3, WNT2B, IGF2BP3, AC073314.1, SSH1, AC110285.5, COMMD3, ACVR1, MSL1, RIC1, HAUS8, TXLNA, MIR574, ENSG00000237854, NARF-AS2, ENSG00000156273, SMIM13, ANKRD28, KHDC1-AS1,
CCN1, FAM131B-AS2, PPP6R2, TOLLIP-DT, FAM241B, TSPAN10, GHR, TEX261, CADM4, ITGB1, TMOD1, GLS, RHPN1-AS1, KCNK2, HES5, PODNL1, MAPK8IP1, GRAMD1C, FAM81A, ADCY7, MIER1, IGFBP4, PRR16, PRKAR1A, NAGPA-AS1,
CARHSP1, BICC1, EXT2, MIR3190, LMO4, ATP2A3, DCUN1D1, UNC93B1, ENSG00000223725, PCNX2, MAP3K1, ENSG00000253320, EGR3, ZBTB7A, NFKB1, CFL1, MED26, ENSG00000272459, AP001453.1, ANKRD29, VEPH1, EXT1, GMNC, B4GALT7, APP-DT,
TXNL4A, CYB5D2, ENSG00000063587, GTPBP6, NR4A1, LGI2, ANP32A, KAT6B, JARID2, SGPL1, LAMTOR3, CAPZB, WDR81, FAM120A, LMF1, ADGRE3, CACNG4, ENSG00000233723, ENSG00000279539, AL031710.2, ENSG00000004866, ARID3A, NTNG2, ENSG00000256632, NPAS1,
TRABD-AS1, NFATC1, EPS8, CXXC5, DHH-AS1, VEZF1, PLEK2, PLXNA4, OGG1, TOR1B, NFIA, FSCN1, LMF2, SEMA7A, AC027449.1, MILIP, EML4, TMCO1, IRF2BPL, NARF, IFNGR2, BRF1, ENSG00000164053, ALDH5A1, SEPTIN8,
TPRN, ENSG00000257327, AL157400.5, ELF2, KCNH1, FHIP1A, CCDC57, ENSG00000141979, RASD2, CHMP4B, CDC42, SYNCRIP, MIR449C, FZD4-DT, CEBPA, KRT10-AS1, CD164, ZNF646, UNC79, RNF38, WDR26, NLGN2, ELOVL2, EHBP1L1, TLK2,
ADGRB1, HDGF, RPL5P24, TMEM62, SLC35B2, USF3, D2HGDH, CACNG6, ZNF668, STX16, NSD1, NT5DC2, ENSG00000234233, LRIG3, RCC2, TPST2, RRP36, PRRT4, ZNF768, DGKI, FBXW4, KCNH6, CLTCL1, USP36, SAMD14,
MTUS2, ENSG00000280414, ENSG00000256248, AL121906.1, ENSG00000271949, EDF1, MAP2K2, PLXND1, TTC36-AS1, NDUFAF6, FNDC4, VAV2, PDE9A, MGLL, CTNNA1, GAB3, ATIC, AC090115.1, FHIP2B, COL19A1, SDC1, DOCK7-DT, TBL1XR1, FBXO6, PRXL2B,
SEPTIN9, PDE7A, PIK3CA-DT, ENSG00000270504, CCNY, TNKS2-DT, REPS2, GLIS3, RAB26, SACK1G, ANKRD11, SPOCK1, UBE3C, PLBD2, AC068580.1, ELOVL2-AS1, SIRT1, CAMKK2, WNT9B, KDM2A, TRAF7, TLE2, USP14, ATXN1, ENSG00000270299,
GFER, BRSK2, EPHA8, MSANTD3, TUT4, VPS36, PACSIN2, PNPLA2, HPRT1, ENSG00000240006, HSF1, NKAIN1, GRIK3, ELAVL2, TBK1, HOMER3, PAM16, AC068473.5, PUF60, PRDM10-DT, ZBTB21, SPRY2, SNX12, DNAJC25, ASXL1,
ARHGAP23, MTMR9, FBXO34-AS1, FBXL7, RUFY1, ENSG00000237436, MYO1C, PATL1-DT, MEMO1, LIMS1, ACOT4, AL450384.1, NDOR1, TSC22D1, ESYT2, PIM3, ABHD17C, FBXO21, SPATA1, MICAL3, TPCN1, KHNYN, CABP7-DT, AKT1, AGO2,
ANKRD44, SLC10A3, HECTD1, ALDH1A3, PHF11, LRRC8D, KLC3, REEP2, FNIP2, MID2, HMGB1, CISD3, SUMO3, LYRM9, TRIM71, AC007834.1, NR2F2, PLEC, GCA, CLCN7, PFKP, LTBP2, EPHA10, FBXW5, MTCH1,
WASL-DT, SLC16A5, NHSL3, ENSG00000270993, YWHAZ, ZBTB7C, MLLT3, CD47, ZFP28-DT, ENSG00000236021, SDF4, PTPRU, RIN3, FAM228B, HPCA, HIRA, GAREM2, RAP2B, P4HB, GSN, KCTD18, ITGB4, BCL9, RP9P, SERINC4,
NEIL1, HK2, ZBTB4, EPN1, PROSER2, PITPNC1, AC012306.2, DYNC1LI2-DT, ENSG00000260093, CTTNBP2, ARID4B, IMMP2L, MTSS1, SLC43A2, APLP2, RMI2, WWC3, RNF215, DIPK1B, ZDHHC24, PTEN, AL109923.1, GCNT7, MARK1, FAM174B,
ENSG00000273249, GGTA1, SIX5, LNX2, PTPRE, KIAA1549, LBH, SOWAHC, BARX2, P3H1, FYN, AP006621.1, AC097639.1, ZBTB8A, GRAMD1A, FSTL3, MACROH2A1, ANKRD40, ALDH1A3-AS1, EN2, PGCKA1, JMJD1C, SH3RF1, ENSG00000274934, TBC1D5,
DTWD2, IGSF9B, NR2F6, B4GAT1, SLC39A10, CYP27C1, BMP1, CERS1, TRNP1, ZNF609, SYNGR3, GNAS, IMPDH1P10, RCN1, MXD4, HEBP1, CIAO1, VEZT, NAPRT, NOG, UBE2E2, ENSG00000251322, DCTD, PITPNM3, OGFOD3,
ENSG00000254635, AGO1, ZMYM2, STMN3, NT5DC3, ELAC1, EFHC1, REPS1, GNAO1-DT, SPSB3, AC015726.2, RAP1B, ZNF219, HEXD, ENSG00000267475, RGS9BP, KNOP1, AC005486.1, NECAB2, ANKRD31, ENSG00000179277, CPEB1-AS1, FZD6, TMEM237, PKNOX2-DT,
PRKCB, CDT1, TLN2, GALNT10, SHC2, OLFML2A, KLLN, GLI3, PRR36, RASSF3-AS1, PGM5P2, CAV1, LRRC8B, SRRM3, MIR1302-8, NAXE, TRAM1, ZC3H7A, ZNF12, ENSG00000225422, NUBP2, OARD1, MIR3153, KCTD19, KCNK9,
SRCIN1, PRKACA, AC093503.1, MAPT, PER2, TOB1-AS1, CEP170, ZNF365, ABRAXAS1, ARID4A, ERGIC1, BMP2K-DT, ENSG00000251508, TEX2, LOC105371083, COQ5, ROR2, AKAP1-DT, AP001107.2, FGFR2, TBC1D24, MBNL3, CYP51A1, TEX22, ENSG00000236617,
SMAGP, CHRNA3, ELK3, ENSG00000213888, PNKD, IGSF11, L3MBTL3, DNAI1, TXNRD2, MKRN1, RNF126, SYNGR1, CHDH, MAZ, CKAP4, BLVRB, PHC1, AC004882.2, SERINC2, HLCS-AS1, ADGRB2, L3MBTL4, FZD3, AKR7A2, MIB1,
PLEKHG5, AL596094.1, HS6ST3, RBM26, PTBP3, PPP2R5C, ARHGAP45, CDK6, AKT3, LIMD1, LOC124903931, TWIST1, ZNF445, UBN2, PDIK1L, TPD52, AP2A1, ATXN2L, CIB2, SNX5, ZNF217, ARHGEF1, IL17D, FGF22, CDC25A,
FMNL3, DNAJC21, ARL5A, HNRNPF, ENSG00000280087, SLC45A4, QSOX1, NFIB, SPTBN4, TRIM3, AMMECR1L, TBL1X, MIR34AHG, POLG-DT, ENSG00000269961, ENSG00000215878, SLC35D2, ENSG00000265028, SERTAD2, SLC35F1, CMTM7, ZBTB24, SRC, NINJ2-AS1, FLT1,
ENSG00000230555, ZSWIM6, CCDC78, ENSG00000258186, PCGF2, TPPP, UBFD1, FURIN, HP1BP3, HPCAL1, PHF23, CORO1C, MARCHF10, APTR, HCN3, KIFC3, MIR762, RAN, TIPIN, ATE1, CPSF1, STAU2, AC017100.1, MIR129-2, MPST,
HRH3, GSG1L, MADCAM1, TGFBR2, SNHG19, HUWE1, MCM3AP, NYAP1, RPS6KA4, AL023806.1, RNF146, EEF1D, MIR152, PDE2A-AS1, ZBTB2, LDLRAD3, NREP, URB2, ACER3, OPRL1, MGAT5B, EFNA2, FHIP1A-DT, TRAF3IP2-AS1, SETD1B,
MTMR1, HHEX, RALGPS2, EPB41L1, NOXO1, R3HDM2-DT, ANKH, ADRA1B, LRRC28, MFAP2, UBE2V2, BMI1, ENSG00000267905, DENND5B, PODXL2, ZNF592, ENSG00000273796, EPHX1, PREX2, EVA1B, DNAJA2-DT, MOCOS, SH3GL1, P2RX4, SURF1,
CCDC106, DNMBP, CTBP1-DT, PFKFB3-AS1, RNFT1-DT, ARMC10, DKFZP434A062, DDX11L10, PPM1F, ZNF516-DT, AHDC1, LRRC8A, HRAS, CSF1, ZNF581, SLC20A2, TACC1, RBBP6, EPHB2, ZHX3, RNF213, ENSG00000272139, TSEN54, DRAM1, ENSG00000281620,
KRT8P12, NKAIN2, ENSG00000272086, RHOBTB1, TSPAN18, TACC2, SAMD11, ENSG00000274922, ZNF341-AS1, PMS2, MIR3188, TWF1, C19orf12, NPR2, AL451007.2, SCAANT1, SIRPA, TCF7L2, SH3RF3, TSKU-AS1, DNAAF9, ANAPC2, STAG1-DT, GPLD1, PHF13,
CCNYL1, SLC75A1, USP31, RGS17, CTPS2, DPF3, HOXD13, ZFAND3-DT, NCLN, ZNF518B, ZFAND6, ABHD17A, MAF1, CHAF1B, BCL2, CABP7, SPAG9, HNRNPDL, FAN1, MACROD1, PEX5, HID1, ERMAP, CSRNP2, AC078909.1,
RHPN1, MEST, CLASRP, MIR5091, ACTR3B, MAEL, TBC1D8, MLLT6, ARFGEF1-DT, CCNQ, LOC101927708, WWP1, TRAV26-2, CPNE7, CDC42BPG, CHST15, CRTC1, RBM26-AS1, POLE, ZNF467, PIP4K2B, AC128687.2, RUNX2, SETBP1, FBXL13,
ZFPM2, PDCD2, PINK1, AL133346.1, ENSG00000269303, SPHK1, RAB40C, NMD3, RGS14, ST6GALNAC6, USP46-DT, B4GAT1-DT, CSGALNACT2-DT, POLD3, AKAP17A, CREB3, NEO1, ANKMY1, SORCS2, ASF1A, ATP5PD, TMEM184B, MAPK8IP2, SLC25A43, CD9,
INPP1, ENSG00000271335, CCDC3, MIPOL1, LYSMD2, DPP9, ATP9A, GNPTAB, PPP2R3B, YBX3, ASAP1, HK1, SYCP2, PLEKHA2, ENSG00000271857, MBTD1, BCAS4, ENSG00000249673, POFUT1, PARP12, ENSG00000259347, FBXL19, HLF, ENSG00000253618, PAX6,
C10orf95-AS1, PRPS2, BMP2, NDNF, PIWIL4-AS1, CSNK1E, MAP2K5, RALGPS1, LOC105372558, FBXO11, SMNDC1, BPNT2, EI24, AL031848.2, HS6ST1, SPINDOC, SIRT7, ULK2, IQANK1, COTL1, TINCR, LOC124903670, AP3B2, CBLN3, IFITM10,
NPDC1, MGME1, MAST2, HDAC4-AS1, NOL4L, ARID1A, UNC5B, KIAA2013P1, SGCB, UVSSA, AC048341.2, FLNB, TLCD1, GSEC, TM2D3, SETMAR, GSR, ENSG00000178882, TMBIM6, DIXDC1, FBXO34, ZNF580, AL390866.1, SLC17A7, PM20D1,
CEP19, PXN, KLHDC2, NEMP2, LRRC37A5P, SKOR1, NUDT3, INTS15, COPZ2, MTMR4, VPS4A, CARS2, SORBS3, SEPTIN10, BMP8A, QDPR, CMTM3, MNT, AC087752.3, ENSG00000124593, MYO1B, INPP5F, KIAA1671, PHF19, ASPNAT,
RBAK-RBAKDN, PRR5, CENPT, SYT7, KCNMA1, C8orf82, MIR4664, PRKY, CCDC92, ENHO, KRABD3, DUSP2, ENSG00000248334, ASB18, NTF3, ENSG00000283590, RCC1L, CDK5, MAP3K20, ADAMTS17, TAF10, ARHGEF3, SNCAIP, DGKE, DYNC2I2,
KIF27, ENSG00000223935, MYRF, SLC44A3-AS1, RAI1, BRD8, ETNK2, ITPKA, TMEM59L, AC093152.1, CPNE5, KCNS3, SPTBN1, ADRA2B, ARHGEF16, ERICH1, LRRC8C-DT, CREG1, PDLIM4, TLN1, SP1, BCL11B, SATB1, KCTD17, SMCO4,
ZBTB35, LMO7-AS1, YBEY, STIM2, ENSG00000275646, DVL1, LTBP3, LCOR, ELFN2, CDC20B, PURB, THSD1, ADGRB3, PTPRB, AC023790.2, RNU6-1240P, COBLL1, TSKU, KDM3A, XPO7, CDKN2C, DNAJB11, AC008115.1, URGCP, BRD10,
FAM53A, SNX18, MBOAT2, DISP2, IKZF2, CTDP1, VPS54, AL359397.1, FHL1, GNL3, SESN1, ZBTB46, IL20RA, FAM193A, TEX38, RC3H1-DT, IRS2, C1orf53, ABCA17P, CRPPA, SNX2, UBE2D4, PHF3, NACAD, THOP1,
MARS2, VEGFA, CRIM1-DT, RAVER2, MIR132, PLEKHG4, SHH, AUTS2, PIK3CB, SLX9, MIOS, INTS6, TRPS1, SOX21, SOX13, KCTD2, SMOX, FAM222A, MOSMO, IFNAR2, ATN1, MAP4K5, NAGPA, ENSG00000281010, CHD9,
ZC3H7B, AP001160.3, LINC01336, NR6A1, ENSG00000271888, TJP2, PDE2A, TTC23, RPS19, IBA57-DT, AC116021.1, CFAP221, PIGQ, SLC47A1P1, GPS1, IQCH-AS1, RSBN1L, COP1, IMPACT, SCML2, RAPGEF2, CHST11, SPTSSA, DLL1, TBX2,
LHFPL2, VWA5B2, XPNPEP1, ADNP-AS1, ZBTB34, SRSF4, CISD2, PRPF40B, SLC4A10, RAP1GDS1, RGMA, TRIB3, HRK, REST, NRP1, SYDE1, ADGRL1, ATXN10, DCLK2, KMT2A, BDNF, SLIT3, AC026691.1, AL157904.1, MIR4466,
DUSP28, KDM5A, NOTCH1, PXYLP1, ENSG00000257622, MYH9-DT, R3HDM4, TSPAN14, CFAP97D1, ZNF641, CELF5, SOX8, AC013394.1, NIPSNAP2, BRD3, ENSG00000272562, TTYH2, GRIK4, ST3GAL4, FNTA, SRSF7, ENSG00000273961, ENSG00000230626, NPIPB2, CCND3,
ELMOD1, EPAS1, ZBTB12, SAP130, METAP1D, FBXO10, UGCG, AC007029.1, TPRG1L, LGALSL, NPLOC4, PKIA, RHOBTB2, AC010761.2, ENSG00000262560, NTM, DOCK10, SLC16A6, CREB5, TCEA2, PTPRN2, SMYD4, GPSM1, KBTBD2, ZNF839,
RUFY2, MAP1LC3B, NRXN1, PCYT2, POMGNT1, ZFP69, ENSG00000267858, ENSG00000280303, MEX3C, SBNO2, ENSG00000267699, HNRNPA2B1, TRMT61A, TMEM130, AL732314.6, KHDC1, AC011462.2, PHF21B, ENSG00000244513, NANOS3, ERI3, ANXA4, ITGB1BP1, CDCA4, NXPH3,
AL359317.1, MIR638, RNU12, GRK6, FST, ZFTRAF1, KCTD20, SSH2, IFT81, IL26, FAM89A, ST7-OT4, LRP3, SRSF2, ATXN7L1, CARNS1, AC009812.1, VLDLR, CYLD, JUP, BEND6, PMP22, TMEM266, MORC4, RASD1,
ENSG00000230910, PPM1M, CD83, ATP2A2, MARCHF6-DT, CERS6, LIN28B-AS1, RASGRP2, LHX6, ENSG00000232742, SCAF4, AC103702.1, DNAJC25-GNG10, MRPL40, SVIL, PIP5K1C, BRPF3, SHANK1, RAB32, ETV6, TMEM250, MARK4, CIZ1, ZNF385A, HIVEP2,
BRD4, SPTSSB, MIR193B, B4GALT6, RELB, BRAF, KCTD9, ZNF770, SPR, AHNAK, FAM171A2, GRK2, ENSG00000266441, BOD1, SLC49A3, MRPL20, CSGALNACT2, KMT2D, NEMP2-DT, RNF208, MAP3K4, UNC119B, MYL3, TSPAN11, AMIGO2,
PPP1R37, ENSG00000272410, SURF4, TRAP1, AC134772.1, CFAP97, UBE2L5, RHOC, AP1S3, RAI2, COSMOC, CREM, SFXN1, LAMC3, TM7SF3, CTSD, PRSS27, MTMR10, ZDHHC23, ZC3H18, TTC6, SLC4A2, FBLN5, SYNDIG1L, SH2B3,
RAB3IL1, TNPO2, MYB, PLK3, SGO2, AC134682.1, KAT2B, EN2-DT, ELF4, FOXRED2, SLC7A2, RAB23, RCAN2, AF213884.3, ENSG00000283580, ARHGAP4, AC017083.1, BMP2K, TRIM7, SNN, C8orf88, PC, MIR6853, ZFX, PRKCD,
MX2, MARF1, NSMAF, ATP8B1, IGFBP3, YBX1, ITPR2, ASIC2, SNX25, ARHGAP10, CHMP6, RAD21-AS1, PLCB4, PLCL1, TUBB2A, B3GALT4, SLC8A1, ENSG00000240063, DUS1L, PHF21A, CNOT6L, CHERP, AKT2, ENSG00000260493, MORC2,
LINC01547, RAB20, ARID2, LTF, UPP2, PHF10, PRICKLE1, BCR, ADGRA2, GREB1L-DT, STK25, BANF1, BBOF1, KYAT1, SRSF5, APLP1, FIBCD1, CAPN1-AS1, ENSG00000180610, HMGB2, EVA1C, PLSCR4, ENSG00000264070, LOC105369167, ZFAND3,
MIR4449, CDC42BPA, TYRO3, PCSK4, UST, DOCK7, MAPK12, FZD4, AXIN2, SLC9A5, RILPL1, CTNNA1-AS1, PPP3CB, TNFRSF11A, ADA, INO80, ENSG00000253477, TAMALIN, HYAL2, SMIM19, LRRN2, RAB15, REEP5, LOC100419928, RNF180,
CUEDC1, TLL1, GLI4, CELSR2, BTNL9, AL162412.1, PRR5-ARHGAP8, MBOAT7, PAQR8, SNX25P1, CSRP1, MTSS2, GNAI2, BIK, ENSG00000279393, TMEFF1, GDAP1, AC015813.4, BCOR, PBX3, VRK1, CCNE2, MED14, SMARCD3, FOXP1,
MAP4K3-DT, ENSG00000245156, MAPK1, STKLD1, SKIDA1, ENSG00000231294, KCTD12, BTBD6, NFATC2, GRIA2, ATG9A, STX11, ERFE, NCAPD3, KIF1B, RASGRF2, DOCK5, RPS27L, THAP1, BATF3, AL161772.1, BAIAP2-DT, FLNA, NFIX, OSGEP,
FAM117A, HDHD5-AS1, SOS2, CFLAR, DLX6, ENSG00000249650, NDST2, OSGIN2, TAF5L, RHBDL3, CDV3, BAIAP2L1, EFEMP2, MAPK3, DNAJA2, AC135048.3, GTF2IRD1, PTK7, PEX7, RNF227, ENSG00000242908, ENSG00000272057, C1orf122, B3GALNT2, PIF1,
PTPRJ, MCMBP, PARP6, CACNA1H, TUBB, LINC02777, DGLUCY, POGLUT2, ANTKMT, KTN1-AS1, ENSG00000251535, PKNOX1, WAC, AL162386.2, FNDC3A, TRABD, CAMK2N1, ATPAF1, PLAU, COPG1, ENSG00000118976, HAS3, Y_RNA, FAM120C, SEC24B,
ARHGAP33, NUTF2, PDE8A, ORAI2, IQCK, ENSG00000213386, NELFA, ENSG00000229582, SPPL3, PLAAT1, ENSG00000272916, PLEKHH3, AC073957.1, ATP13A1, NATD1, TMEM165, NAA25, PHF2, LDLRAD4, BPTF, SSX2IP, PAXIP1, CRLF1, SVBP, FAM131B,
ELP5, WWC1, MIR4479, CARNMT1, DEDD, LYPD6, WNK2, PLPP4, ARFGEF2, ZFAND4, SIDT1, EDIL3-DT, NAA60, ZNF503-AS2, AGR3, CYRIA, MTA1-DT, NOC2LP1, AGTPBP1, PTP4A2, TET2, ERO1A, TTC39A, CPEB1, DFFB,
VGLL4, ENSG00000236200, EVI5L, ONECUT2, AP3D1, DTX3, TSPAN9, RIMKLB, BABAM2, IFT80, PKIG, MARCHF8, STK11, EFHD1, AC112236.2, SHOC2, TSSK3, PIP5K1B, ZNF746, RBAK, NUDT19, ARHGEF40, PIGX, UQCC5, ATG12,
SGMS2, KTN1, ST3GAL3, FBN2, WNT11, SMARCD2, SBK1, STK35, ESAM, JUND, RXRA, GFI1, PACS1, CHD6, AC008735.2, WDR5, MIR3181, FAM120AOS, FAM193B, ARHGAP22, YPEL3, MYO5A, HTR7P1, DYRK1A, MEGF11,
TFDP1, PLK5, ADRM1, ENSG00000204791, TMEM179B, SMAD2, ING5, SMURF2, ATP6V0C, CITED1, BIRC6, RBPMS, BCL11A, AC092119.3, ENSG00000250644, TRPM7, IRF2BP2, INTS6-AS1, VPS26A, ADAMTSL4, DLX4, XPO1, ATP6V1E2, PPP1R14B, PPP1R35-AS1,
GCOM1, ENSG00000255864, VARS1, FAIM, NXF1, AMIGO1, ENSG00000272888, ENO3, CREBBP, LAMA5, ENSG00000229970, TFAP4, GAB2, AL392046.1, PCDH7, ZNF524, TRRAP, SLC41A3, LOC124906712, POLR3H, TXNDC5, PMPCA, VDAC3, ADGRA3P1, CABLES1,
RAD21, HTRA3, C1QBP, GLTP, MISP3, QKI, ABCG4, ALG9, CHST14, FBN1, ENSG00000182621, KMT5B, TUBB3, AL358473.1, ENSG00000240429, CAST, DCAKD, ING1, DLK2, MIDN, CYC1, ENSG00000227946, ACACA, KLF5, KCNC1,
PRXL2C, RNF217, PATZ1, CABLES2, PKM, FILIP1L, USP22, RNF220, YPEL5, TMEM131, TMEM235, ENSG00000181741, RCAN2-DT, VLDLR-AS1, PSCA, LRR1, APBB1, COQ2, TACC3, LIPT2, ZSWIM5, EDIL3, VPS8, RCOR1, TMEM25,
TTLL11, AGR2, TTPA, COQ8B, IRS1, CAMTA1, TMEM64, LOXL4, ADCY5, CPSF3, ZMAT3, ENPP1, MDK, PPP1R35, UBE2E1, SLC16A12, SLC30A4, LMO7, GSK3A, SHROOM3, RBBP7, PHF20L1, LRRFIP1, SCMH1-DT, PELI3,
EPC1-AS1, PROS1, MOAP1, SURF2, TLCD3A, ADAMTS10, PPP5D1P, CNIH2, ADNP, AGRN, GPCPD1, TBC1D2B, PPP3CB-AS1, MYZAP, DOT1L, BAHCC1, LOC124903398, PAQR5-DT, TRMT1, KEAP1, DENND1B, ENSG00000249249, LUZP1, SLC37A1, NPHP3-AS1,
TFEB, ARID5A, SBF2-AS1, TM6SF1, H3-3A, SIX3-AS1, ENSG00000267642, GATAD2A, ENSG00000276087, THEMIS2, ADNP2, ZNF554, PDZD4, TLCD5, GTPBP1, ARFGEF1, ENSG00000159216, GARNL3, ADD1, ADCY6-DT, SIRT5, PPP1R9A, AKAP7, EARS2, UTRN,
SLC67A1, CTDP1-DT, ENSG00000243501, ENSG00000259424, CALHM6, ZCCHC2, ZNF22-AS1, EBF4, STK32C, CRLS1, FAF1, JARID2-AS1, RPS29, CHN2, UBE2S, MIDEAS-AS1, ACAT2, SYNC, ZNF516, ALPL, TCF7, NIPA1, RAPGEF5, CDKL1, ENSG00000282996,
MAML1, VSIG10L, TBC1D20, FOXA1, XXYLT1, MARCHF6, BAD, DOK7, DHX9, KLHL21, HIBCH, TAPT1-AS1, NTN1, ZMYM4, BRD9, KANSL1-AS1, AC003102.1, ENSG00000270419, CELF1, AP000936.1, TPM4, ZBTB25, TMEM255B, PRKCQ, PARP1,
SLAIN1, OPCML, GPRC5B, B4GALT2, GLYR1, ENSG00000260018, ISOC1, CARHSP1-DT, WIPF3, ENSG00000158747, ZFX-AS1, LINC01925, TK2, PAQR5, CARM1, ENSG00000226864, SNX30, ENSG00000233225, CCDC148, NR3C2, TMC7, ENSG00000278922, HIC1, TBC1D14, DIS3L-AS1,
NDST1, H2AZ2-DT, RSAD1, UXS1, LARGE1, EHMT2, KCNIP1, ATXN7, ARV1, RHOF, NXPH4, INPP4A, NECAB3, LOC100505942, ENSG00000231711, AC093677.2, MXRA8, FAM78B, MAPK13, ABTB1, ZNF664, EPHB6, ME1, XKR4, RFNG,
UBE2D2, PTPN11, ZFYVE9, TNFAIP3, RABEP1, IBA57, ARHGEF12, NUP210, RHBDF1, SYNGAP1, GRK5, PPP1R7, MIR219A2HG, PLCL2, MIMS2, GDI1, SLC2A4RG, SEMA6D, DKK3, FXN, TOP6BL, ALYREF, GRB10, TOMM40P4, WDR53,
TLE5, DPP7, ING2, CEROX1, ATL2, ZNF514, AC079336.1, TMCC2, SHISA8, STARD10, ENSG00000186184, ENSG00000274269, ARHGAP29, CSNK2A2, SESTD1, MIR1538, CIRBP, GGA2, ENSG00000283619, P2RX5-TAX1BP3, CAMK2D, FBXO36, CUX1, PSIP1, RAB35-AS1,
FAT1, DVL3, COMT, C1QTNF12, MARCHF9, JADE1, TASOR2, LYSET, PXT1, AC087289.2, IGF2BP2, ATF1, ENPP6, C12orf75, SNORD60, HOXD8, TRIP13, TMX4, E2F5, RAB11FIP2, ENSG00000283635, IL13RA1, ENSG00000277524, ENSG00000226435, PFN4,
LOC124904048, OPN3, FNBP1, ENSG00000279605, FBRS, BTG1, FMNL1, GPR157, ENSG00000240524, NWD1, ARHGAP28, PLAGL2, ENSG00000279692, PPP3R1, RPS6KA5, UBAC1, RHOQ, TAB2, NCAM2, GOLGA3, TPM1, STON2, COLGALT1, RHOBTB3, KANSL1L,
EPN2, ENSG00000258017, ZFYVE21, UAP1L1, PTPRS, PRSS36, ENSG00000279781, LOC100506235, DDX11L2, ILDR2, PPARG, EML3, APBA1, CEMIP, FOXP2, HDAC4, ADRA1D, HS1BP3, UQCRFS1-DT, HMGA1, DOC2B, DAPK3, EPM2A, SLC22A23, ANO2,
C1orf50, ARRB1, SLC25A12, DLST, GDPD5, GPAT4, SIPA1, ESAM-AS1, AL359711.2, MAP4K3, MCAM, CMTM4, RNF152, RCOR2, PANK1-AS1, BTBD7, TMEM80, CHST8, FAXC, GPAA1, CHRNA5, ARHGAP29-AS1, AC010980.1, AXL, AFAP1L1,
ENO1, SAMD10, ENSG00000270607, AL513320.1, IQCE, EP300, SLC12A7, AL032821.1, CD24, PTPRA, TMEM151B, KPNA1, FIZ1, ZFP28, STUM, PRKX, EIF4G1, SHARPIN, ZEB2-AS1, CTDNEP1, PHRF1, MAP6D1, ENSG00000226386, KCNH3, CDH24,
ENSG00000237753, RHOG, NGLY1, WEE1, ENSG00000226819, GCSH, EGFL7, ENSG00000272692, MVB12B, ENSG00000260285, TUB, GDF6, AEBP2, UBE2Z, ENSG00000282827, TERF2, ENSG00000273596, NAV2, TMEM253, CHD7, PCYOX1L, AL353803.4, PRDM2, CHML, CBFA2T2,
IQSEC1, SLC38A2, HLCS, RASSF3, ENSG00000230084, ZDHHC8BP, RAP1GAP, ENSG00000274874, RGMB, HDAC9, ENSG00000236107, ARHGEF37, RAI14, MDFIC, AAK1, CHID1, ECHS1, BANP, E2F4, PLA2G4E-AS1, UBE2J2, NUP98, ENSG00000257155, PHC2, ENSG00000112541,
NCOA6, CDC42BPB, COMMD3-BMI1, ICMT-DT, APOB, AC010997.3, SUN1, ZNF730, ENSG00000225511, BZW1-AS1, RNF144A, EHMT1, NAB1, PTP4A3, ENTR1, SLC9A7, PI4K2B, TTC7B, DTYMK, SMAD4, SIX2, RALBP1, GCC2-AS1, MCF2L, ZEB2,
SLC30A1, RERE, P4HTM, RNU6-664P, MCOLN1, LOC100652758, TMEM196, IL17RB, ENSG00000273270, APPL1, PRKCA, LINC01145, RAB12, AC026770.1, ENSG00000228956, ZNF462, ANKRD52, AL136301.1, PSEN2, DOK4, BASP1-AS1, IL1R1, FOXC2, ENSG00000283224, BLMH,
RAD23B, FAM120B, MAFF, GAS6-DT, SMIM43, LIMS2, AC005225.1, ARSG, MAPK14, ENSG00000283143, PTAR1, PBRM1, DGAT1, AL109945.1, APP, MIR4767, PGAM5, SMC4, PDGFB, NIN, MECP2, MIR31HG, ENSG00000272677, AC068987.2, ZXDC,
AC078846.1, SYNE2, TDRP, ZIC2, ENSG00000233246, MALT1, APEX1, ENSG00000224418, ENTPD5, H1-0, C8orf58, PXMP2, PDE4B, RPA1, TCEAL3, KRAS, AC103724.3, HDHD5, ENSG00000272894, GDF1, GMDS-DT, GMDS, ENSG00000267280, C14orf93, GNB2,
EPHA2, POPDC3, TUBB6, PTGES2, CNIH3, CBX8, CCDC117, ACTN3, VANGL1, MTHFS, ABCB10, PPFIA1, ZNF516-AS1, GMEB2, LRIG3-DT, B4GALNT4, NSFL1C, CTNNB1, ENSG00000225979, GORASP1, HMGN1, BICDL1, IDH3A, IMPDH1, TMBIM1,
MEF2A, UBTF, UBE2E2-DT, SMARCA2, CACHD1, MOB3B, DANCR, CT66, ENSG00000280575, LPAR2, SLCO2A1, ENSG00000176700, WDFY3-AS1, PTPRG, ENSG00000267533, ADAMTSL5, PACS2, PTGES2-DT, SRM, MAP2K3, TMEM121, SEPTIN7P9, NME3, NTSR1, B3GNT5,
PTH1R, FLNC, MTA3, CASC2, NALT1, LCORL, ENTPD4, IRAK1, ENSG00000213082, RBFOX2, SLC25A28, TESMIN, C2, AL512380.2, BCL7C, PKN1, TIPE3, SNORA26, RHOT1, VIPR1, COLEC12, MAP4K2, AC092143.2, SH3BP5, TMEM98,
PALM, NACC1, ADCY9, DNAJC6, C17orf75, ITGB1-DT, STXBP5, FAM114A1, XRCC3, WNT10A, TSNARE1, KANSL1, RC3H1, RBM24, CHFR, TLK1, ENAH, SEC63, SIK3, OSBPL1A, ENSG00000255139, PANK3, DNM2, SLC35E1, CORO1A,
KIF21B, ZCCHC18, LHX3, CNPPD1, SLC39A13, TCEA1, SLC29A3, ACTB, RBM23, PKP4, XPO4, CAPN10, LINC00937, ENSG00000280426, RND2, MPP3, GMPR, ENOPH1, FTCDNL1, TMEM248, PALS2, MEIS1, BSN-DT, MELTF, AC104123.1,
AP3S1, PNRC1-DT, CDON, GID8, ADCY6, DTX4, NCOA1, GALC, FBLIM1, SGK3, SCRT1, LINC01089, SULF2, PCBP1-AS1, ACTR10, PPP1R14B-AS1, RNU4-50P, VAT1, BMAL1, TATDN2, BICD1, MEIS2
